# NR2F2_K562_hg19_2 (part 1 of 3)

Organism: Homo sapiens
Source: Harmonizome dataset ENCODE Transcription Factor Binding Site Profiles
Set type: transcription factor binding site profile
Association: gene-transcription factor binding site profile associations by binding of transcription factor near transcription start site of gene in cell line
Measurement: transcription factor DNA-binding by ChIP-seq

Genes (8459):
WDR62, ZNF248, PRC1, CFAP36, OXSM, DRAXIN, RPUSD4, ACYP2, DIABLO, IFT38, HYCC1, SEC22B, NIPBL, AJM1, NACA, TMEM165, CHAF1B, SLC7A5P2, MAT2B, ZNF92, NUDT4B, NTRK1, RNF2, ZNF341, CYBA,
KLF9, GLRX, HYPK, MYL4, TCEANC, DNAJC9, C1GALT1, FDXR, SMG8, SNX17, UTP15, BIRC2, E4F1, GTSE1-DT, NRBP1, POC1A, PFDN5, TMEM222, RNU12, EDEM2, INTS14, ABCB8, IER3, TOR1AIP1, GART,
CSNK1D, GOLGA1, DAZAP2, XXYLT1, ZCCHC2, PLPPR2, BACC1, CNOT8, NUTF2, EIF4B, ZNF57, RIC8B, TBC1D20, ADSL, PABPC4, SKA1, ASXL2, ZDHHC7, ZSCAN12, UFC1, CCDC74A, NME6, ARVCF, PDF, MIR760,
CENPT, CDC5L, SIK2, FKBP3, TCAIM, UQCRB, DCTPP1, GDAP1, ZBTB7A, RICTOR, COL6A5, SANBR, SNORD34, CEP250, OGG1, MLST8, NCAPD2, WIPI1, QKI, ADARB1, MIR550A1, MAVS, GP5, PRDX3, MYH7B,
TPRA1, ATL2, TMEM198, CEMP1, CMAS, ZNF552, PEX10, SMC2, USP33, PXN, LRRC8E, ZFAND2B, UBA6, AURKB, DRAP1, G6PC3, ASB6, CXCL3, EYA3, LRRC37A3, IDI1, H4C9, NDUFAF8, MIR4666A, TTC21A,
STAG1, PSMC4, NUB1, RASSF7, FASTK, SIVA1, HLA-E, ILF3, MGRN1, BMS1P1, PSMG4, ZNF394, TIMM10B, MAFG-AS1, CERS2, HLCS, GTF2E1, DTWD1, TYK2, TNIP2, SOS2, ZNF281, ZC3H10, APOC2, DRC4,
TRIM67, PNPT1, PTK2B, RELA, ARHGAP18, TOLLIP, STX7, ZNF84, NEU1, SSBP3, YWHAQ, ANP32B, CMC2, NDUFS8, POLR3D, CHEK1, PLEKHM1P1, MIR3960, WDR43, MAP1LC3B2, LOC389247, CCNYL1, BLTP2, NHLRC4, RHBDD2,
CTH, CCDC83, IL13RA1, PLPBP, MRPL42, MIR1181, PEAK1, RPS6KA1, UBR1, HEPH, EMC8, CAPG, LATS1, SLK, CCDC121, MRPL33, FEM1A, DHX8, STRN3, TMEM263, SLC6A8, RPL37A, WDR24, POC1B, RAET1K,
GTF3C3, ACTR3C, TERC, SMURF1, EPAS1, RSRC1, SLIRP, MYL6B, RNF169, GFER, MYO18A, ZBED6, MEX3A, CAMKK1, TRIT1, ZFAT, CENPH, IVNS1ABP, APOC4-APOC2, CAPNS1, MTRNR2L8, CAPRIN2, FBXO43, PWP1, EPHX1,
TWF2, HSPA4L, FAM114A2, B4GALT4, PLEKHG2, ZNF564, MYCBP2, FOS, SP100, MIR3143, TEX2, ARHGAP11B, MICALL2, ACLY, ZNF575, MED29, KIAA1328, WDR44, IFT46, PRPF40A, KDM3B, HIRIP3, FBL, GLB1, HAUS2,
POLM, KRT8, RNFT1, NR1D1, ZBTB40, FANCI, MTRNR2L2, GTF2E2, BCL9L, NVL, XYLT2, VMP1, DEPDC7, PLAUR, TRIP4, MIR19A, PHPT1, FLJ44511, FAM111A, OTUD5, PRMT7, IPO11, BCL7B, GUSB, CAMKK2,
LYPLA2, ZNF252P, TCAF2, DNAJC1, RER1, NMU, CAPN5, ZNF555, PRR29, ANPEP, CKB, GATAD2B, SRSF2, TBP, RPUSD3, CCNK, HIKESHI, RBM38, SNAPC5, POLB, MIR4453HG, TRIM37, USP35, MORN4, LDLR,
RNF41, ZNF701, UVSSA, EVA1B, SYTL1, ACAA1, SPACA9, SUOX, NR1D2, NSUN6, SMPD2, MYNN, ARPP19, KLF16, POLR1C, ERCC1, RHEBL1, HMGCS1, SVIP, C11orf68, PDLIM5, CHKA, RABL2A, PSMB7, DUSP19,
ITGB2, ALKBH7, SLC17A7, FAM234A, FAM86C1P, CARS1, DECR1, FZD2, SNAR-A3, MTX1, RUMY2, MYPOP, NRG4, DEPP1, SF3B6, TBX19, CFAP276, AIRIM, FADS1, SF3A2, RBM8A, MOGAT3, NFE2, LINC00475, HDAC5,
WDR18, ARL1, ERLIN2, TBC1D10B, SSNA1, HSPB1, BORCS7, MRPS28, CLEC4M, SKIC8, DEF6, UPF2, TEN1-CDK3, RYBP, RPL32, ICE1, NSMCE2, LOC100130417, KREMEN1, H2AZ1, GFI1B, REEP3, IQGAP2, RMND1, CACTIN,
PDSS2, ANGEL2, HINT2, TBCA, LRP12, STAG2, CDCA3, TM4SF19-DYNLT2B, SEC13, ZBTB5, IFITM1, DDX31, NQO2, RASGRP3, JKAMP, RCOR2, EGFL7, PDIA6, KLHDC10, ARHGAP9, NDUFC1, PRDM10-DT, TPD52L1, HELLS, PPP1R12C,
GMPPA, SIL1, PRPF38B, MBD3, TMEM134, LARP4, TOMM20, APOO, PHTF1, PCOLCE, ZNF688, DCUN1D5, SHLD1, TCEANC2, RPL32P3, SNIP1, MED1, TKFC, UBAC1, ENDOV, NCR1, NCSTN, SERP1, CNIH4, DUSP28,
HCFC1R1, GNG3, GMCL1, LCN2, RSPH14, ZNF672, NUDT22, URM1, HDAC6, SNHG3, ZNF689, PPA1, DNAAF11, TBCB, SLC39A10, CALM3, CCNL2, SNORA3A, FAM86DP, H2BC4, RHPN1, APLP1, APOC1, CCDC9, NUCLEOLIN,
FLJ21408, CEP57L1, TIGD4, EIF3E, SPOCD1, SPICE1, PRSS27, KCNH4, GPR63, GSTK1, RBPJ, EXOC3L1, C17orf58, ATAD1, LETM2, SNORA67, SLC35F6, TMED1, NDUFS4, SDF4, ZNF675, AGRN, ZNF596, RIOK2, AFG3L2,
SLC25A23, DBF4, RSPRY1, DGCR6L, BBS9, ACVR2B, TBC1D13, RFK, MFN1, MAK, ZNF444, FAM184A, SYNCRIP, METTL27, PARP6, CEP44, LRP1, SPEN-AS1, RFESD, RPL36A, SAFB, MIR484, PIH1D2, ABCF2, KCNA7,
BLCAP, NHSL3, R3HDM1, B4GALT7, CPEB3, PPP1R14A, ATP6V0D1, FAM185A, CWF19L2, COLGALT2, H4C15, MRPS17, CST6, MIR144, SLC35A5, SEPT5-GP1BB, ZNF823, PSMA5, ZNF142, UBE2B, NSD2, TMEM107, MTMR12, LOC100507564, NIP7,
WDR48, COA3, CIZ1, DNAJC7, ISYNA1, SLC25A38, PKP3, GNA13, RBKS, SCYL1, PPOX, ANAPC11, MIR1224, RPGR, GALK2, VWDE, LIN7C, RBM34, TADA1, TPTEP1, LINC00526, JOSD1, TMEM168, PSMA3, RINL,
PLCB3, CPNE2, SLC25A35, PHF23, PPIG, GMIP, ZNF324, PGRMC1, H3P6, SMARCAL1, PPIL2, RBM6, SLC60A2, TTYH3, ZGRF1, ECSIT, NSA2, HMOX2, C15orf40, RNF213, SLC30A6, ENO1-AS1, AFG2A, UBALD1, RNF125,
ADSS1, FAM222B, SNHG15, TLE3, ATRIP, INKA2, ZNF546, CLPB, RPS17, PAFAH1B3, AP1S1, MRPL14, CTBS, IDH1, LAMTOR5, MATCAP2, R3HCC1, SNAR-A11, ULK1, ATP6V1A, ARHGAP21, MIR3610, MIR4645, LINC00235, MIR3661,
TMEM248, RAB18, TXNDC2, IMP4, SOCS2, NUP210, ZBTB6, STRA8, LAGE3, C15orf61, DDX39B, MIR4257, CMTM6, LOC283922, MYL12B, TSNAX, YLPM1, MAEA, NDRG2, SLC30A10, NSL1, FNBP1L, IGF1, C1orf35, POMT1,
ZFYVE19, VHL, GPAT4, HOXB4, DRC8, EIF3D, MIR4732, GHDC, HACL2, GFM1, URB1-DT, PPIL3, VRK2, HIGD1A, PPP1R15B, TAX1BP3, MECOM, ORC6, SCN9A, POFUT3, ZYG11A, CEP76, LOC100507346, SCCPDH, CHTOP,
CCDC88A, RPL37, SLC20A1, LYPD3, METTL2B, KIRREL2, PAPSS1, MIR3913-1, CRIPT, ZNF321P, ZNF589, MKRN1, CLCN6, DDIAS, APLF, UBIAD1, CCNC, COMMD5, CYB561D1, ANKRD40, SPOP, HDLBP, ZYX, MIR632, SAR1B,
NOP16, ZNF511, TECPR1, CLDN15, PFKM, GLA, JADE2, RBM17, CLN3, STMN1, C10orf71, RNF207, SPATS2, GPBP1, RSU1, KCNJ5, CYB561, GSDMD, FIZ1, FGF2, PRXL2B, UBE2I, PIK3R3, SNAI1, PWWP2A,
BUD23, TBC1D31, CERT1, ZDHHC4, ARF6, TMEM120A, SRFBP1, DHTKD1, TIMP1, PSMD14, ALG3, SAMD8, ASAP2, CYP3A5, BTBD1, MTPAP, CCDC47, TENT5C, DNAJC10, AKIP1, MED17, LRRC46, TSR1, RPS16, WSB1,
PEX19, IRF6, PSRC1, SNX33, PPP2CA, ASF1A, CCNA2, SFSWAP, ARL6IP4, TOPBP1, SLC26A6, OSCAR, LGR6, HOXB2, YBEY, NABP1, CAV2, FBXO5, PCNX3, MBTPS1, CDCA8, TIGD6, YIF1A, SLC25A1, CACNA1G,
MARCHF5, OR52A5, VPS9D1, TYMSOS, OIP5, RSRC2, SNRNP25, DHRS13, FAHD2A, MLXIPL, INTS6L, LIG3, NAGLU, GATAD2A, NXPH3, SETD1B, NGLY1, C6orf62, LOC100506207, CDK12, MTIF2, ETF1, TMEM144, CAPN1, ZNF44,
SSR3, NDEL1, AHSP, KAZALD1, CCDC82, SPCS2, CAND2, ALDH1A2, SYF2, TEC, SNORD48, RAP2C, TP53I3, PLVAP, GOLPH3, POGLUT3, BCL2L12, TNFRSF18, LOC100506990, FIRRM, MKKS, ABCA7, CASP8, TRMT61A, RHOG,
MACIR, MUS81, GATC, CAMTA1, BIRC6, PRDX1, RASGRP2, HCCS, SLC39A8, EIF2AK3, MUL1, HSPA1L, METTL2A, PEAK3, SLC25A6, MIR17HG, INTS10, TYW1B, HAUS7, JPX, SOS1, DCAF16, FKBP5, SUPT4H1, LSM1,
RPS6, DARS1, NOL10, XRCC2, AP3S2, MIR762, RPS12, TPP1, DMXL2, CLASRP, MZT1, VPS37B, MMADHC, PPP2R1B, EXOC8, NAA35, DDX55, PGGHG, TMEM185B, ATOX1, LOC100287036, INTS7, STAU2, MRPL24, GORASP1,
ARFIP2, ARAP1, RACK1, PLCG1, ATP1A1, COG1, STT3A, ARFGEF2, DHX30, USP37, NOSIP, AUP1, P2RX1, AGA, PDXDC1, NCKIPSD, STAT3, TOMM40, SYVN1, ABHD14A-ACY1, RNF141, ORC1, ARPC1B, AATF, TAF1C,
SNORD45C, RCCD1, F2RL3, FAM138B, VAT1, C2CD2L, TXNDC5, MADD, KCTD20, TIMM9, MARF1, MLXIP, MCCC1, SLC25A40, H2AZ2, PDPR, ATL3, FSCN1, TMED5, UROS, ZNF518B, DERL3, SNORD12C, TMEM184C, BAIAP2L1,
RAB1A, UBXN7, ZNF787, MBD4, KMT2C, RSBN1L, SPMAP1, TOP1, MIR196A1, ZBED11, PFN1, CYC1, ZNF271P, BBS10, TRIM14, PRDX2, CETN2, FCHSD1, LSR, PLEKHF2, MIR3655, SNORD18A, RAD9A, LOC727710, SAMD15,
MUTYH, LOC648691, HNRNPH3, GEMIN8, CDK5, GNB2, HBG2, H2AC21, LMAN2, CPS1, KLLN, TTK, RFX1, CLCN7, LOC100506368, AZIN1, UQCC5, HCST, ACSS2, MIR210HG, PTBP3, RAB27A, SNHG20, ZNF414, CTF1,
PPIF, RAB33A, SLC25A39, NIF3L1, COL6A4P1, CERCAM, ATP2C1, SNORA16A, NOC3L, MLEC, TMEM256-PLSCR3, H2AC16, MRPS27, VIRMA, CNN2, C19orf53, CNR2, EXTL3, SPC24, ORC3, TOR1B, ZNF398, PSMB2, ALDH3B1, RWDD3,
HCG25, JMJD6, TENT2, ZNF74, SLC25A32, CCDC71L, PKN1, ALDH16A1, MIR22HG, RAE1, SPRY4, SERAC1, KIF2A, AGPAT3, LRIG2, CETN3, GNAQ, NDUFA12, ERF, TOP3B, NAMPT, HMG20B, BZW1, FAM8A1, BDNF-AS,
COXFA4, SHKBP1, ZBTB11, ATP6V1E1, TMOD1, DPH2, PRR13, BORCS8-MEF2B, RTN2, SLF1, ABITRAM, SGO1, INTS13, UQCC1, NUDC, FAM161B, PNPLA4, EDEM1, S1PR4, ZBTB3, ANKRD12, RTF1, HNRNPUL2, GAB2, TDP2,
SPEF1, PPP1R9B, RILP, MIR3918, SLC29A3, ZNF746, GABARAP, TGM2, DDX3X, LOC284837, RPS10-NUDT3, UTP6, TRIP13, ASB16-AS1, TMOD3, CTPS2, CEP162, FAM3A, PLEKHA4, CSNK1G1, APOC1P1, PLEKHB2, RNF32, LOC441666, POP1,
OAT, STK38, RPL26L1, MYSM1, FRG1BP, ERRFI1, EP400P1, CNOT2, SGSM2, CNKSR1, ADAM8, ACVRL1, BRD10, ZNF385A, PDPK1, PCSK7, COG8, PEX2, CREB3L1, CCPG1, MED10, UGGT1, SYT3, CCDC116, TNFAIP1,
ZNF219, KDM7A, MIR451A, RSPH6A, CBLL1, RNF151, SCO2, CDK5RAP3, H2AC13, COX6C, RPL15, ASL, NEK2, CRYZ, LSM5, CDC23, ULK4, SLC14A1, EIF4EBP3, NEIL2, TRAM2, SLC30A9, PGAM1, RIPOR3, PHOSPHO2-KLHL23,
PDCL, TIMM29, CFAP61, MYO9B, CIAPIN1, COX18, DKKL1, ALDOC, ZNF282, NPL, DDX27, EOLA2, NSMCE1, ARID1B, MIR4252, GMPR, BIRC7, NBEAL2, PPP1R3E, KGD4, NME2, ECHDC1, PPBPP2, ZNF669, BLM,
NT5DC2, AFMID, CD63, CRYAB, DESI2, RALBP1, FLNC, NQO1, NOC2L, CTSA, MMACHC, ADCK1, TBX1, SNORA71E, PSMC3, ODF2L, PPIE, MIR4515, SLC7A1, TCF7, MOB3A, PHF6, TRERF1, CEP135, SEC61G,
CTNND1, FGF22, ARHGEF17, CCDC107, PAGR1, SLC22A5, BRD9, MPV17L2, C11orf71, DGAT1, MRPL48, GCFC2, PUS7, LOC728613, VAC14, SYAP1, ETFA, RNF144A, GNPAT, GTF2H1, STK10, NMRK1, CDON, NUDT7, TEFM,
MIR215, PSKH1, COX8A, RPL13, ZNF274, MIR933, TMEM231, VN1R4, BYSL, C1orf122, IFNGR1, CTNNB1, LIMK1, SRRM3, WASH7P, UBL7, TAF4, DNAH7, ADGRE2, UBFD1, KIF11, PDZD11, MEF2A, RASIP1, SMARCD2,
SRD5A1, MIR20A, PMS2P4, BMS1, ANKRD36B, YIPF1, RPL10A, PSMC3IP, GARIN5A, C1RL, MGA, TRIM4, STN1, MIR191, CEP85, AP3B1, DGKD, HNRNPK, RNF20, ZMAT2, ODC1, RPS26, CSTF1, CLINT1, ATF2,
RHCE, SECISBP2, SLC9A3-OT1, MROH8, MAP3K8, PLOD3, PIERCE1, EPRS1, AKAP11, PER3, METTL15, TMEM63A, DOK1, TMEM141, TSTD2, KLHL5, TAMM41, TAF15, ERP44, PSEN2, KRIT1, ZCCHC7, MTF1, IPO9, MRPL35,
TMEM94, RASA4, GSTM4, NDUFA5, FCRLA, ZNF639, ABCA3, WDR41, SNORD60, NR1H2, PARK7, MEIG1, TLNRD1, PRX, ARID1A, BAX, SNORD33, COPS7A, HPRT1, TSPAN13, ZNF432, GMEB2, SAGE1, LNP1, H2BC17,
GFOD1, NFIA, PLEKHM2, DSTYK, KLHL12, RUVBL2, ZNF674, PFKP, KIF4A, ST7-AS1, RESF1, TBL3, ZNF799, DOT1L, DAGLB, CCDC25, TOMM70, TRAF3IP2, ASH2L, LPCAT1, ZCCHC9, TOB2, MIR4434, WDR38, LRFN4,
FUCA2, MAN2A1, SNRPC, MXD1, ZC3HC1, PWP2, MYD88, RIN1, MIR4426, AP5Z1, IBA57, MLYCD, SINHCAF, MIR4309, SEC31A, CPXM1, RPS6KA3, SCAMP1, GTF3C6, ZZZ3, EEF1E1, NAXE, MIR4792, WNK4, RERE,
IWS1, DOP1A, LOC728743, TBPL1, UBE2K, ICAM4, GADD45G, ENTPD3, MIR4665, LOC81691, HAUS3, PPP1R7, DERA, FUT4, ZNF616, UQCRQ, LRCH4, FOXK1, CMPK1, CLPTM1, PDCD6IP, EPOR, SLC25A42, MKNK2, ITPRIP,
TK1, XYLB, CDC42, MIR4322, ZNF749, PRKAR1A, ESPL1, GINM1, RTEL1, DPH3, MMS22L, SNORD27, MDM2, KBTBD8, TBCE, ZNF33B, VTRNA1-1, KDM4A, RPL39, VIM, PHF1, CASP2, ARPC4-TTLL3, SNHG4, SH3GLB1,
C14orf119, MT2A, AGPAT5, TNPO3, ZNF574, ACTB, OPA1, HSD17B14, DSC2, SCAF11, ATP5ME, DDA1, LCN8, ADAM9, EIF3G, TADA3, SELENOW, COPG1, LOC100289361, ZNF496, ARFGAP2, MIR4692, TRIM24, ARMC6, DYNC1LI1,
OGA, CD99L2, MATR3, MRPL23-AS1, AGL, RFC2, PSMD13, MAN1B1, SUGP1, PTER, MOB4, LOC153684, BRPF1, SSB, IRF1, TIMM17A, LINC00200, S1PR2, ITM2A, FUT1, FUS, ZNF497, CEP55, LANCL2, MRPL13,
CAT, TBL1XR1, CHST2, THAP7-AS1, CCDC106, DPAGT1, SRXN1, PDIA5, ILF2, LOC100289230, BTBD10, ETV2, LOC100131496, SIRT6, CSRNP1, TRAF7, HERPUD2, PYGO2, WDPCP, TGFB2, ANKIB1, MKNK1, MMP19, RIMS3, MIR4761,
SSBP1, NDC1, ASIC4, HSPD1, FBXO4, TIGD3, LARP1B, NACC2, MRPS11, XKR7, LSG1, PPP1R12A, HIPK2, CDC14A, POR, VCF1, SNAR-A7, HNRNPH1, H4C3, SARS2, TRAPPC9, ZSWIM3, ATF6, MAP3K3, TADA2B,
WDR70, IDNK, LUZP1, ALKBH1, NDE1, CDKN2AIP, FYRD1, LINC03040, KPNA6, SOAT1, MAP3K4, TRAPPC12, MDK, ST8SIA6, UNC13D, GAS5, APOBEC3H, YTHDF3, SUPT3H, DSN1, ATP11A, NOAZFP, IRF2BPL, SLC29A1, ADRM1,
CC2D1A, C4orf46, SEPHS2, CYTH3, VCL, REX1BD, SAMD10, NUP85, SLC27A4, RAB10, RABL2B, PHLDB1, FAM86EP, ISG20L2, CRPPA, NUP107, CENPE, SORBS1, NOL11, HSP90AB1, ME1, MIR4648, CBR4, RTF2, AASDHPPT,
AVL9, TAGLN2, FUZ, ALG11, CCND2, STRIP2, OAZ1, APBB2, CHUK, ATP6V1C1, WDR45, ETFDH, MAPK13, TRA2A, EFCAB13, H1-4, CMSS1, THAP2, ZC3HAV1, FAM27B, NFKBIL1, DXO, HYCC2, GNA12, POLR3E,
GPHRA, EXO1, OPRL1, SLC2A1, PMS2P2, MIB2, RNF103-CHMP3, IGHMBP2, TMEM243, BORCS5, ZNF467, EI24, SRSF10, FDFT1, FUBP1, TMEM59, KRT13, MRPL30, BPGM, NFKB1, PLEKHH3, ZNF276, ADAMTSL4, ZFYVE27, DNASE1,
LOC100506746, PCBP1-AS1, DUS4L, UBXN1, SUFU, LZTR1, BAG4, NDUFA13, DIPK2A, CNOT10, CLHC1, ZKSCAN8, MSTO1, GCC2, SLC29A2, STOML1, GPSM2, KRTCAP3, ARIH2, POLR3F, RASA2, NUP42, OBSL1, MYO9A, GTF2IRD2B,
HSPE1, MCOLN1, SLC20A2, MIR3175, ELOA, TRIM21, PCYT2, ITPKC, RPS10, CFDP1, TNFRSF10A, RWDD2A, TNFSF9, TMEM164, KPNA4, CCT2, RTN4, MALAT1, PNKD, TMCO1, EEF1G, SIRT2, CS, USP1, PPP2R5D,
HSPE1-MOB4, EPB41L5, MCM7, MTRES1, RIF1, MYBL2, DDOST, GTF2H5, CCDC86, CIDECP1, HEMK1, PLIN2, MZF1, NFX1, KLHL17, MIR3178, AHCTF1, SLC38A2, DGUOK, ATP11B, BRWD1-AS1, DCHS2, FADD, VPS26C, NSUN4,
FOXA3, POLD2, AGO3, RABGEF1, FAAP100, MCM3AP, KBTBD6, SNORD61, HIC2, ZNF101, H2AC19, ATAD2B, LOC100507053, PAFAH2, TARS1, PKD1, SLC26A2, C19orf12, CCDC180, ALG6, TBL1X, ST7-OT4, DHDDS, SLC45A4, FNTB,
SELENOI, SLC38A12, HNRNPM, UBE2H, PGRMC2, TREX1, ZSCAN29, MFSD12, LOC286190, MCMBP, MOV10, BSN-DT, MICOS10-NBL1, KARS1, ST3GAL2, RAB21, KCTD5, LUC7L3, STX16, CFAP97D1, UTP23, TMEM88, SRP9, AEN, HBA2,
ETV4, MIR1260B, TUBB1, P4HA1, DEDD, SCAMP3, ANTKMT, OPHN1, ATP6V1G2, H2BC7, CKS2, MXD3, CPLANE2, GID8, RBAK, BRME1, SMG5, MYRF-AS1, OR4F3, FBH1, RAB40C, GLE1, GPX5, MTCH2, ESYT2,
ATP6V0A2, LYSMD1, ZNF451, SIKE1, AMOTL1, SLC2A4, PPM1H, KHK, TYROBP, ERAL1, NT5DC1, BET1, BORCS7-ASMT, COQ8A, TRPM4, LOC401052, ANKHD1, SMCHD1, PLBD2, PPP1R21, FLAD1, ZNF292, FAAP20, IPMK, ZEB2,
ZNF280A, ELP6, NOL9, PICK1, ZNF584, LDHA, MAPK7, RBL2, AGBL3, DYRK3, SHFL, SNX24, KHSRP, SGTA, TRIM45, FAM120B, PHAF1, CLIP1, OR51T1, SELENOH, LNPK, SPACDR, MIMS2, SLC8B1, SHOC2,
PDCD2, HSD3B7, CTCFL, ZNF253, CPSF3, CEP152, GNAZ, AGER, ANO10, TRIM28, HP1BP3, FANCB, MAP1S, METAP2, SLC25A12, ULK3, TMEM179B, RSRP1, KMT2D, DPCD, DNAJB14, DENND2B, RRAGC, MOCS3, CHMP1A,
C5orf15, ZBTB21, OR6C3, ASB7, TIGD2, CENPS, NCOA6, HYAL3, TUBG2, GGNBP2, SLCO3A1, MED24, COX4I1, ZNF200, SRSF9, STK26, CREM, CAPN2, SUSD6, MAPK8IP3, CIMAP1B, DTX2, TMEM183A, MRPL17, CEP120,
TBR1, PRKCSH, MYO19, GOPC, PARN, SPN, RPS28, HMGN2, FIBCD1, SACK1F, PPP1R3B, EIF2B2, AP1M1, STX16-NPEPL1, ZNF507, MIR1234, ATP2A3, SQLE, LOC100289561, TRAPPC1, PIGW, FCN3, PITX1, NME7, THOC6,
ZMPSTE24, GYS1, LIPT2, SYNRG, STRADA, ZNF77, MAIP1, ZER1, PRKRIP1, MRPS18A, SNAR-G1, THAP8, GDF5, DKC1, SBK3, PURG, JOSD2, YIPF6, ADGRF3, DCAF17, NME1, EEF1AKMT3, HDAC1, ALG8, CCDC43,
RUFY2, CEP104, AAR2, APOE, VTRNA1-3, TAOK2, ARL16, RPL21, DHX34, ZBED5, CDIPT, SUGCT, IGSF3, BRF2, SZT2, EHF, CALU, STARD9, ALOX12, MCIDAS, WDR87, SLC30A7, GTF2A1, ABCC10, ATG10,
YJU2B, RPSA, PRIM2, COPZ1, ANXA6, CCDC51, HDDC3, PNPLA7, TRAK2, ARL8B, MIR4716, TAOK3, TENT5A, RTCA, TIRAP, IFT80, PANK2, BORA, INTS4, TMED8, EML6, KCNE5, SUMF2, ZNF490, GALNT11,
ATP5MC1, ADGRE5, ESCO1, SRRT, TTC3, KYAT3, MS4A12, POGK, MZT2A, CA1, LAMTOR4, PACRGL, ENY2, XPOT, RBM22, BTN2A1, HIGD2B, EXOC1, SEC24B, NUMBL, ZUP1, LCP2, SLC40A1, MIR4647, SMC6,
SNAR-A14, RHD, OTULIN, NAPRT, DDX21, TRIB2, ALG12, CNPPD1, PRORSD1P, AMPD2, YTHDC1, AFDN-DT, POLH, MXRA8, NMD3, KDM1A, ID3, LOC148413, MRPS24, MYEOV, VPS54, MED28, INAFM1, PDHX, MRM1,
MYH16, CCT8, OR4F21, SCAF8, KLHL15, EGLN2, CCZ1, RNASEH1, PDZD8, RHOBTB3, IK, WDR64, OSGIN1, LOC440028, ZNF41, SRSF4, SLC25A36, KLF1, AIDA, GAS2L3, BTG2, COL9A2, SLC7A6OS, C5AR2, LOXL3,
TP53TG3, IGBP1, XRCC4, HAT1, GLUD1, POLR3K, RAD9B, UBE2S, MIR4519, CLTC, INTS9, NDUFB2, IDH3G, PLEKHG4, DMTN, SAE1, RAB4B-EGLN2, CAND1, ZFP36, SLC25A37, SNTB2, MRRF, TSLIG2, ACTR6, CYTOR,
ZDHHC9, LSM10, TMEM44, CDH24, ST6GAL1, APBB3, RUFY1, SNORD54, PITPNM1, ADTRP, RAD21-AS1, PLK3, SPIRE2, METTL4, EMP3, XPO5, SPATA2L, FLYWCH2, PDS5A, TMEM102, ZNG1F, CENPO, PMEL, TMEM127, MIR3687-1,
TSN, ESS2, TPCN1, CASP6, FBXO9, PA2G4, ZDHHC8, YBX1, QRFP, ARV1, METTL14, UNC45A, ERICH1, GPS2, PSMG3, HELQ, TSLIG3C, MDM4, PPIL6, EDC3, POP7, ZCCHC17, SP140L, TM2D3, POLR2K,
MIR1914, LOC730101, DAZAP1, HEXIM2, LRRC8C-DT, METTL16, PLIN3, FNBP4, KREMEN2, FBXO42, HSD17B1, CD2AP, MIR3190, KPTN, VPS28, CCDC174, CDC42EP2, CHMP1B, RETSAT, AKIRIN2, CARMIL1, TNFAIP3, AGO4, PRPF40B, KXD1,
TMEM185A, UBE2D2, IBTK, ZNF830, ZNF326, SLC7A5, SPINK4, TNFRSF10B, PON2, PRMT3, HNRNPUL1, RFC1, OSGIN2, CHP1, PTTG1, MIR92A1, FBXO15, PTP4A2, ENTREP3, SETD3, SNORD47, SUCLG1, SPPL2A, MBD6, ESCO2,
ZNF513, LAMTOR1, HEXA-AS1, ANXA5, SEPTIN2, CAGE1, KEL, NUP155, CLUL1, SNHG12, GADD45A, SNORD38B, EFHC2, G3BP1, FASTKD2, ABHD5, TRAPPC11, HPGD, ANKRD10, COQ5, UBAC2, RANGAP1, PANK4, UCHL5, MAGEA12,
APEX1, PIGS, PPP1CC, SNX3, POC5, LINC01816, ANP32A, MRPL55, PSMD9, ZNF367, PCNP, FAM86HP, LOC100506801, NCAPG2, PSME3, GMFG, FHOD1, MIR4706, QTGAL, FARSA, LOC100630923, ELP4, GMNN, SLX1A, CCDC18,
E2F6, ADI1, PROCA1, RBM43, CTDSP2, LOC100506844, MRPS33, PTGR1, SNORA6, CARD6, NAPA, UBXN10, FBXW8, RHBDD1, TSC22D4, BNIP2, GOT2, POMK, IL4I1, HTATIP2, APOOL, C11orf21, EIF4G3, YIPF2, GCSH,
FLOT2, NDUFB3, GPC2, THYN1, ADCY3, UTP25, PSMB6, UBE2F, NKX3-2, RCHY1, NECAB3, ABCD4, ADAMTS3, TAS1R1, SEPTIN11, AGAP3, CYB561A3, CAPRIN1, RBAK-RBAKDN, LSM4, FBXO28, ZC3H11A, AP5S1, CLP1, PTMS,
RECQL5, EWSR1, HSPA6, SAYSD1, LAMP1, VPS4B, NFE2L2, SLC6A9, RPRD1B, TMEM68, SYS1-DBNDD2, TRIM52, ARMH1, PHAX, MPLKIP, SV2A, ANAPC13, CFAP206, WDR91, ISOC1, DNM1L, GATD3, DNAAF8, FUBP3, CMIP,
B4GALT1, SMIM5, SAXO6, SNORD76, RFT1, BRAP, FSIP1, ARID3A, MBD2, EIF4E2, FARS2, TMEM219, NCBP3, FOXP1, RNF44, MAD2L1BP, SLC25A4, MIR3656, CCNG2, CYB5R5, H3C13, SNORD12, IFT56, SND1, ANKRD13C-DT,
NAGPA, SS18, MIGA2, FAM138F, VPS26B, LOC100379224, RNF8, ORC4, H2AC11, C9orf163, TPM4, ANKRD34A, SCAF1, H2AC17, ECE1, BTN2A2, RPL23A, MIR194-1, GM2A, COP1, PPM1K, RALGDS, IFITM3, CCNB2, CCDC88C,
TIMM17B, SOCS1, ANXA11, APC, PDE4DIP, MCRIP1, MAML1, SRRM2, DYNLL1, DDX17, RMRP, CENPQ, TMEM238, KCTD11, UPF1, CCR4, RNASEH2B, NANS, CIRBP, B9D2, IER2, INTS11, MAST3, COX7A2, MRPS12,
MTMR14, MRPL38, FANCD2OS, CNOT1, KLHL27, MRPS34, TMEM60, MYLK4, PLAG1, NPFF, GPATCH11, THPO, RPS8, FOXH1, CES2, SLC5A6, TFPT, FBXL19-AS1, RNF34, SOX18, TPP2, TBC1D12, ZNF706, MIR3678, PDCD11,
TRMT5, TEKTIP1, CYP2S1, MST1, AIG1, SENP7, REPIN1, POLG2, IFNAR1, RANBP2, MAFA, G3BP2, RPL7A, PAN2, NTHL1, PMAIP1, ABCD1, MIR3925, MROH9, METTL9, MFAP3, ZNF592, TRIP12, RPP40, PDK1,
TMX2, COLEC11, GIT2, MYORG, CTDP1, KCNQ4, ATG2A, GEN1, CC2D1B, CNPY2, MIR638, VPS50, PYY2, PHOSPHO2, DNM2, MRPS26, ING4, AP4E1, PPP2R5B, COA4, STX6, MKS1, NR2C1, LOC100132352, TTBK2,
TSEN54, LOC100272217, TPGS1, VAMP2, POFUT2, STRN, CMKLR1, LCORL, FANCA, KLHL28, H2AC7, TMEM126B, CCNP, ADGRL1, TEDC1, APEH, TMBIM1, SMYD3, GMEB1, MRPS18C, VPS11, CLASP2, MIR92B, F11R, ATF1,
MLF2, THAP4, MIR2110, MTRFR, CLK1, LRPPRC, SNORD42B, THAP5, KCNK5, ZNF837, LYRM1, RBIS, HAX1, MIR623, METTL18, KLHDC9, NAE1, SEPSECS, ZNF195, SNCG, ARFRP1, DDX19A, ZNF335, GGT7, BROX,
IPO4, EXT2, POLR2J2, SH3YL1, SMARCC2, PROSER3, FAAP24, THBS3, STX4, SYT11, PTGFRN, GGCX, SPTLC1, CFAP410, NF2, LRTOMT, SRSF8, RPS6KA4, STK16, SAXO2, FGFR3, CHCHD10, MIR3917, LRRC47, H3C1,
RPS3A, SLC35G3, TUBB3, ABRAXAS2, FDX2, SLC12A2, RNF130, ADAT2, CSE1L, DEPDC1B, IZUMO4, LUZP6, ARK2N, CRELD2, CTSC, H2AC4, CFAP210, CCDC85C, CCNF, CCDC159, RPL23AP7, PEX1, FIS1, CDHR2, EMG1,
MIRLET7BHG, VPS45, ALG14, MIR130B, LOC391322, HBM, AFG1L, HNRNPA2B1, CENPF, CLCN2, EME1, SPOUT1, ZBTB7B, PARS2, TRMT2A, CNNM2, HCG11, GBA2, PGK1, TSC22D2, CEP57, UBXN6, CARS2, LYRM2, MFSD6,
RO60, FBXW2, FBRSL1, BUD31, PRKD2, LAMP2, TSPAN17, URB2, LINC00115, MAD2L2, MPP1, GABARAPL2, BAK1, B4GALT2, POGLUT1, GNB1, ROM1, CSNK2A1, GGNBP1, STX10, LZTFL1, SSX2IP, MAP7D1, ZNF175, FLCN,
PEX6, ACOT8, NUFIP2, SMN2, NEMP1, PDAP1, HNRNPUL2-BSCL2, WT1-AS, SLC38A8, ADISSP, PIGC, DNPH1, BMP2K, KCTD10, FPR3, PSMB3, SLC36A1, MBD5, MYL6, THAP3, CHD9, SH3GLB2, ALAD, MAD2L1, HDAC7,
CBX3P2, SYNJ2, LAMA5, TBC1D15, MTHFD2L, RMI1, MESD, FAM149B1, SLC43A1, SMAD3, TTC13, RBM28, HOXC10, SKIDA1, NRDC, FKBP7, TDRD3, PAK4, IKBIP, SYMPK, USP49, PPDPF, PBK, TEX14, CHCHD4,
RMND5B, IFI30, MC1R, RNF187, DELE1, ZNF816-ZNF321P, RDH12, TRMT11, LOC100132741, AFF1, POLG, THAP12, TMED2, DNAJC3, CLCNKB, PIR, NBPF3, TUT4, HOXC9, SNAR-D, NBAS, COQ3, GPX4, ARAF, ZNF764,
TBC1D32, PIP4P2, ZMYM1, ATOSB, MED19, CCNI, DDX25, MSMO1, SUV39H1, JUN, WDR83OS, TNFRSF1B, MIR3154, ZNF280B, VPS13D, TMEM216, CTR9, CSAG1, NCDN, CNOT3, ZSCAN31, CFAP57, ZNF718, CANX, TMCO6,
LIPT1, SDHA, H3C10, LPIN3, ANKZF1, POU2F1, AKR7A2, ZNF593, ZNF436, TUBE1, MID1IP1, TCP11L2, MAZ, PDCD10, SNORA84, SNORA13, SPMIP8, ZC3H15, GTF2H2B, SLC7A6, RGP1, MTA2, RAB3A, POU2F3, ITPRID2,
SH3BGRL3, RBBP8, H2BC11, KRT18, NUP153, SELENOM, BCL7A, NLRX1, LTBP3, TRPT1, ITSN1, NDUFA11, UBP1, ELP5, FGF18, SEC23B, KIF24, PIGA, PHLPP1, NYAP1, NAGK, MDC1, ESPN, POP4, CLCC1,
C2orf68, RNPEP, AP4S1, NOL7, PAF1, IMMP2L, SAP130, SPATA24, CIRSR, CCDC17, MCAT, MIR589, TPT1, CD164, ZNF786, WIPI2, ARMC7, DESI1, NCAPD3, DCAF4, SYNGR4, COPB2, C1D, CD52, TTLL1,
WDR7, GALNT7, FN3K, MGST3, SOD1, KRI1, TPTE2P1, MAST2, HACL1, GALNT12, FGGY, SLC35A1, TIAL1, SMC1A, MCTS1, VASP, CA11, MRPL22, NKTR, MOCS2, TCAF1, FBXL8, ATG4C, PTPA, PSD,
LEPROT, GOSR2, POLDIP3, MAGEA6, METTL21A, MAN2A2, LOC645513, SNORD22, SENP5, SNORD49A, FKBP15, KANSL2, THOC3, RHOQ, ATP5MC3, TRPC3, BEND6, WASH5P, USPL1, BCAP29, TCP11L1, YRDC, ANKS1A, FDX1, CTCF,
VTA1, RPL35, RAB5A, USP53, FAM168A, LIMD1, LOC644936, TICRR, COQ8B, PREPL, RNF19A, UCK1, TPRN, DGCR8, PRR12, METTL13, TNIK, MIR3193, CDR2L, ZFP1, EMC10, PTCD1, NBEAL1, BORCS8, QPCTL,
TMEM237, HNRNPF, CDK1, FAM117A, UBXN11, C8G, NRDE2, BTBD19, SDHAF4, C19orf25, PANX1, PSMA2, ENOPH1, HNMT, SON, PIN4, DUSP18, GP6, TRUB2, ZC3H18, RNF146, ZNF396, ZC3H3, PNN, WDR77,
ANKMY2, EXOSC7, TNRC6A, ACAT2, SNORA68, PHF12, OR52A1, WASL, MBLAC2, REEP4, ERO1B, CREB3L3, SEC62, RALGAPB, PSEN1, CLEC16A, MVB12A, ZNF76, BTN2A3P, MORF4L2, C3orf38, KLF10, CEP83, ATAD2, PLXNB3
